# saccharopine dehydrogenase activity

Organism: Mus musculus
Source: Gene Ontology annotations
Aspect: molecular function
Evidence codes: IBA biological aspect of ancestor

Catalysis of the cleavage of N6-(L-1,3-dicarboxypropyl)-L-lysine to release an amino acid (lysine or glutamate), with the concomitant reduction of an electron acceptor.

Genes annotated directly (1):
- Aass (aminoadipate-semialdehyde synthase): enables, IBA

Identifier: GO:0004753
Parent terms: is a oxidoreductase activity, acting on the CH-NH group of donors, NAD or NADP as acceptor
Child terms with annotated genes: saccharopine dehydrogenase (NADP+, L-lysine-forming) activity (1); saccharopine dehydrogenase (NAD+, L-glutamate-forming) activity (1)
